Organism: Homo sapiens
Source: ChEA3 tissue library, prostate
Content: genes co-expressed with the factor in samples of this tissue

Co-expressed genes (300):
VN2R19P, FEZF2, RP11-763B22.7, MAGEC2, RP1-276J11.3, UGT1A11P, HSPB1, RP11-21I4.3, PLCZ1, RP13-16H11.9, IQSEC2, SRRM3, CTAG2, APLN, MAGEB2, SSX9P, MAPK8IP2, AF277315.13, IFNL3, RP1-313L4.4, MAGEA1, CTD-3107M8.1, KRAS, RIMBP2, RP11-259G18.3,
TRGJP, MLLT10P1, NUP210, CFC1B, SPDYC, TMT1A, VN1R87P, CTC-535M15.1, LRRC77P, GUSBP12, KNOP1P5, RP11-475C16.1, RP11-328P23.2, RP11-1217F2.22, SLC12A5, ELOA3DP, RP11-402P6.15, PGBD4P6, MLLT10P2, PDE1B, ABRACL, AF146191.6, B3GALT5, VN1R85P, XTBD1P2,
SP5, CBLN4, OFD1P2Y, RP11-551L14.7, VN1R93P, RP1-142F18.2, CLRN3, HNRNPA1, SLITRK6, MSI1, SLC47A1P1, VN1R40P, CTD-2138O14.1, SSX6P, ZNF729, RP11-402P6.9, CFC1, STUM, PFKM, GUSBP10, USP17L23, AMHR2, TOX3, MNX1, CLUHP4,
CRLF1, VN1R42P, SH2D1A, CDIP1, ARSH, OACYLP, IGHV7-81, REPIN1, ZNF664, ZIC5, GON4L, SUMO2P19, SEMA5A, RP4-725G10.4, HOXC12, ARHGAP33, IFNL4, SAGE1, CCND1, RBM22P3, RTN4RL1, TXNRD2, DUX4L34, CTAG1B, SOHLH1,
NAP1L1, RP11-206L10.17, DDX43P3, GHRHR, SUB1P2, AF146191.8, CDK2AP2P3, GGT7, GHC-1077H7.2, RP3-422G23.4, RAB17, GRID2, AC255093.1, MAGEL2, IFNL2, NKX2-5, SREBF2, SMPDL3A, PEX5, BCAP31P2, SNX19P3, CENPH, CTD-2008P7.5, OFD1P1Y, GUCY2D,
IFNB1, SOX14, CPNE7, PTGER4P2, DUX4L35, WNT8B, CBX3, WASF3, DPEP3, ABCA3, PPFIA3, COQ8A, GFY, DNAAF5, ALDH3A2, LBR, SRSF1P1, RGS2, SLC7A1, FSCN2, SCAMP5, FAM111B, CTD-3187F8.6, RP11-12A20.4, GOT2P1,
PGC, TM4SF5, DNAJC22, TIMELESS, NUDT8, NEK2, PI4KA, GLYR1, RPL36AP26, HBQ1, SLC43A1, RP11-389C8.1, AC011330.5, CTAG1A, BDH1, RTL6, TBC1D30, BRI3BP, TUBA3E, FMC1-LUC7L2, RP11-45M22.4, WDR24, ALDH5A1, EFNA2, IFNL1,
ZNF789, RP11-432M8.15, GPRIN2, ICAM5, HSD3B7, SOX1, FAM166AP6, TSSK5P, HSFY5P, NME1-NME2, LL0YNC03-29C1.1, MDC1, VIL1, POLE, DDX12P, MIA-RAB4B, RP11-22B23.2, PHGR1, NECAB2, SLC29A2, CALM3, CS, ZNF736, CTD-2318O12.1, RP4-604G5.3,
SLC7A5P2, ATP8A2P1, AC004381.6, TRIM14, SSX4, SSX4B, RP13-1032I1.10, RASA4, KB-1125A3.13, H2AZ2, RP11-1217F2.19, RP11-486E2.1, ZNF98, DARS2, FBXO41, YBX2, NEMP1, PRSS41, TRRAP, AP1S1, SOCS7, CH17-140K24.5, GCN1, AC104073.1, ZNF385B,
DLX1, SMKR1, NXF2, RSL24D1P3, FGF21, DHFRP1, SMC1B, CR769776.3, SLC12A7, MYT1, LRRC31, TMEM63C, IGLVI-56, IRF2BP1, SLC25A13, RP11-549A6.1, AKAP1, PODXL2, SPATA2L, TRGJ1, TRGJ2, NRN1, PEG10, BCAP31P1, GCHFR,
CDKN1B, NKX2-2, TOB2, DHX36, ALDH6A1, CTD-2008P7.6, ELAVL1, DENND1C, FOXO4, VSTM2L, YWHAG, KIF5A, IFNL3P1, TRIM36, ASIP, KRT8P42, ACP4, IGLVV-58, IQCE, LDHB, AC005307.3, RASD1, EPHA3, DNAH5, ACTL10,
CCKBR, KLRG2, IPO8, TRAPPC9, ATP5MF-PTCD1, WDR90, PAN2, CSRNP2, CMC2, RAB11FIP4, U82671.8, HSPE1, VARS1, ANKRD30A, PRRC2A, RGPD3, MUC12, RP5-1136G2.1, MEPCE, MMP15, TSLIG3B, CCDC177, AC010091.1, SLC4A10, MLEC

Transcription factor: ATOH1 (atonal bHLH transcription factor 1)
